mmu-miR-185-5p
Mus musculus, DIANA-TarBase v9

Targets supported by HITS-CLIP (1417):
Map3k3, Aldh6a1, Serpina10, Cd180, Dnajc11, Pcbp1, Tcf12, Copb1, Iffo1, Peds1, Slc6a6, Trps1, Agl, Pakap, Utp20, Zeb2, Myom1, Fat1, Ppp1cb, Cant1, Zfc3h1, Tex10, Fmo2, Tpra1, Cyp2e1,
Rassf3, Gnas, Tbx3, Prkar2a, Zkscan1, Secisbp2, Lamp1, Mylk, Szt2, Aff4, Lasp1, Ptpa, Mtor, Serpinc1, Psmd1, Phaf1, Aldh5a1, Sds, Edem1, Slc29a1, Kidins220, Hnrnpm, Nr3c2, Tcf20, B4galt5,
Nap1l4, Hspb8, Ptpn12, Fmnl3, Erp44, Kbtbd3, Selenot, Hnrnpu, Wdr59, Dffa, Amfr, Myef2, Dhfr, Man2a1, Fyco1, 2900026A02Rik, Wsb1, B3galt1, Ccny, Rsbn1l, Cd36, Tigar, Gpr137b, Brd4, Anks1,
mt-Atp6, Tnrc6a, Zfp36l1, Arhgdia, Atxn7l3, Samtor, BC004004, Nbeal1, Wnk1, Ammecr1l, Mtrr, Parp14, Prr12, Iqgap1, Syne1, Morf4l1, Gm20547, Commd10, Ivd, Lnx2, Nxf1, H2-K1, Trim25, Sec24b, Gm49804,
Ttn, Sec24a, Pmm2, Fth1, Cand1, Cct6a, Celf2, Antxr2, Mcat, Tns3, Efnb3, Tlnrd1, Rnf40, Serpinb6a, Atp8a1, Tmx4, Cybb, Bach1, Tmem19, Ero1a, Zwint, Grk3, Arf3, Sec31a, Qrich1,
Uckl1, Gck, Adam10, Aco1, Kank2, Hspg2, Wasf2, Hapstr1, Asap1, Ncbp1, Atg4d, Ciao2a, Adk, Snd1, Lamtor3, Plk3, Atn1, Usp24, Agap1, Eif4g1, Vps50, Rnf111, Cd44, Foxp4, Bcl2l2,
Myo5b, Nudt12, Rc3h2, Elf4, Calcoco1, Fchsd2, Ecpas, Patl1, Rab22a, Tapt1, Acap2, Kdm5a, Tubgcp3, Cdc20, Slc17a5, Top1, Gm28036, Dlc1, Surf6, Zfp644, Mgat1, Pdcd11, Pbrm1, Smcr8, Pik3c3,
Emc1, Pcyox1, Letm1, Cox15, Clns1a, Myo1b, Hyou1, Ap2b1, Pcgf6, Arhgap21, Nav1, Dync1h1, Aurka, Atp6v1a, Sec16b, Tnpo3, Mrpl43, Trp53inp1, Psmd6, Zranb2, Slc25a20, Ube2h, Rab3ip, Sirpa, Cnot11,
Vps13d, Cmya5, Eif2d, Smarca2, Heatr5a, Slc3a1, Zbtb48, Nrros, Foxp1, Abcf1, Gm21988, P2ry10, Tm9sf1, Rprd1b, Cdc42, Foxred1, Zkscan17, Wdr36, Arhgef17, Eftud2, Stt3b, Actn1, Ppargc1b, Lpcat3, Tiparp,
Trip10, Tab3, Oaz2, Tnfrsf1a, Tmem150a, Mbd5, Dot1l, Sltm, Lcat, Kbtbd12, Msra, Exoc4, Ascc3, Atm, Pja2, Dnaja4, Polr2a, Cs, Oxa1l, Atp6v0e, Picalm, Cradd, Mtfr1l, Csde1, Amot,
Anxa6, Aqr, Atg13, Marchf6, Gimap4, Hsd3b3, Myo1c, Kit, Alkbh5, Etv3, Nop2, Taf4, Hpgd, Akap10, Gsn, Aldh1a7, Zc3h12c, Pstpip1, Ankrd40, Tmbim4, Errfi1, Sptbn1, Clu, Zfp81, Nsd3,
Tex264, Eif3a, Brcc3, Zcchc24, Slc22a23, Fndc3b, Zeb1, Nr2c1, Trmt1, Rab1a, Rara, Egfr, Ankrd52, Smu1, Socs5, Ppt2, Sptbn2, Nhlrc2, Mob1a, Smap1, C3, Bckdha, Hal, Kpna6, Raf1,
Cisd2, Afg3l2, Nectin1, Ssbp4, Gorasp2, Lats1, Atp5f1c, Kpna4, Slc38a4, Atp13a3, Kcnn2, Nrp2, Dmd, Ehd1, Oas1g, Gna11, Zzef1, Orc2, Fmn1, Eif4e3, Ankrd44, Uggt1, Tom1l2, Ccnt2, Zbtb20,
Hipk2, Hgd, Pkn2, Adprhl1, Rnd3, Prdm10, Ube4a, Lrp10, Hectd4, Zmiz1, Rars1, Elavl1, Fhip2a, Gigyf2, Hmgcs2, Med1, Zbtb44, Slc26a1, Lgalsl, Cbfa2t2, Sec22b, Ywhaz, Abcg2, Aamp, Gpx1,
Sesn1, R3hdm2, Suclg2, Mtrex, Vps29, Pmpca, Apc, Eif3c, Ero1b, Tkfc, Frs2, Cnot1, Kdm3b, Flot2, Dhx15, Dysf, Lamp2, Abhd4, Atp5f1a, Yap1, Apob, Cpsf6, Ncoa7, Itgal, Pzp2,
Ctsl, Tnfsf10, Ubr4, Echdc1, Cgas, Gale, Zhx3, Kdm7a, Ctnna3, Stk40, Pbld2, Nsun3, Clptm1, Jagn1, Zfyve16, Slc19a2, Sfxn1, Dnajc27, Ppp1r37, Rab5c, Vim, Heatr1, Bltp2, Sbno2, Ctnnd1,
Col18a1, Wnt9b, Oplah, Fndc5, Mdc1, Cyp8b1, Kat6a, Pygm, Hand2, Gpr21, Nbas, Sox6, Erbb3, Ireb2, Thra, Scfd1, F5, Pbx2, Rc3h1, Kif13b, Ddx42, Iqsec2, Snx2, Retsat, Pou2f1,
Wdr33, S1pr2, Usp21, Gak, Mef2d, Ahsa2, Cpn1, Sdhd, Wwp2, Mtmr6, Llgl2, Ccr5, Ets1, Slc43a2, Eif5, Rassf4, Chd3, Sparc, Slc16a1, Srxn1, Cers5, Nucleolin, Hycc1, Dazap2, Nrp1,
Chic2, Ndrg3, Mmab, Eef1g, Slc66a2, Slc40a1, B4galt1, Pcbp2, Usp34, Itprid2, Miga2, Cyp4b1, Hyal1, Usp38, Atp6v1d, Pip5k1c, Hmces, Helz2, Psap, Rras2, Lrch3, Trio, Gnl1, Lin7c, Gmip,
Ccnd2, Fbxl3, Cryzl2, Zmynd8, Tat, Abcc2, Mmp15, Hnf4a, Cct5, Anapc1, Agfg2, Foxa3, Nfil3, G6pc1, Zfp687, Tns1, Bdh1, Mospd3, Sppl2a, Mybl1, Kmt2d, Marcks, Mrpl52, Abl2, Ubap2,
Bcl10, Crim1, Flrt2, Vps52, Dst, Cdk6, Purb, Tnrc6b, Hivep1, Reps2, Setd7, Ephx2, Ctnna1, Rrbp1, Cct7, Ercc4, Slk, Arrdc1, Usp7, Sin3b, Plk4, Ctdspl2, Sos2, Qki, Mast2,
Wipi2, Med30, Itga1, Socs3, Slc6a13, Pip4k2c, Psma3, Colec12, Mef2a, Plxna1, Myo1f, Niban2, Cpd, Selenof, Cxcr4, Ifngr1, Mydgf, Kng1, Plekhf2, Foxo3, Tcp11l1, Ppp1r13l, Nfe2l2, Kmt2c, Rbp4,
Rsu1, Marf1, Ngdn, Cbfb, Rnasek, Specc1l, Lpl, Ces1d, Slc6a8, Nucks1, Mta2, Cog1, Pcm1, Setx, Tinagl1, Wac, Aff1, Rusc2, Agxt2, Vav1, Usf3, Bysl, Acot11, Prdx6, Virma,
Atad1, Spred3, Clasp1, Trappc8, Slco1b2, Pkm, Ryr2, Zfand2a, Cog7, Tor1aip2, Kif3b, Ube2d3, Col1a2, Cd151, Snx13, Mob1b, Copa, Ncoa1, Snx19, P2rx4, Mb21d2, Slc8a1, Mccc1, Ash1l, Naa15,
Srcap, Rap2c, Nfat5, Gfra1, Ampd3, Rrm1, Fnbp1, Zbtb33, Wasl, Tob1, Gm21970, G2e3, Cttnbp2nl, Rbm33, Kif1b, Susd6, Rbms1, Mtx2, Proser1, Nudcd2, Tbcb, Brwd1, Tmem209, Mrps22, Aen,
Hspa4, Zfyve26, Cdyl, Ggcx, Erbin, Glyr1, Dusp22, Adipor2, Pxmp4, Pla2g4a, Tmpo, Fnip1, Tlr7, Creb3l2, Dennd5b, Rab2a, Ltbr, Rasa3, Tlk2, Dcph1, Hdac4, Mphosph9, Rbms2, Lamb2, Alg14,
Slc25a13, Usp4, Pink1, Ccni, Trappc9, Abat, Gpc4, Stt3a, Fnip2, Zfp148, Prox1, Dpp3, Herc1, Kremen1, Eef2, Lrrc58, Mapk3, Srrm2, Rbl1, Nsf, Cacnb2, Nat10, Nup88, Bmpr1a, Zmiz2,
Aadac, Echdc3, Zfp451, Rap2a, Phf21a, Dynll2, Zfp207, Mob3b, Stk4, Ypel5, Bcr, Zfr, Hspa5, Ldb3, Nmd3, Slc26a2, Raph1, Elk4, Chpt1, Btg2, Plk2, Stip1, P4ha1, Mark4, Aak1,
Rnf38, Lgals3, Arhgef19, Pim3, Ccne2, Tiprl, Dusp8, Tgfbr1, Sel1l, Ddi2, Apoa5, Pex5, Atp11b, Tbl1xr1, Spg21, Pde4dip, Mmadhc, Fasn, Lyst, Sec61a1, Fbxo33, Tmem65, Itih4, Rbfa, Med21,
Rtn4, Txndc11, Mapre1, Nup188, Mepce, Pabpc1, Sf1, Suz12, Zfp652, Crebbp, Tmem131, Slc38a2, Tcf7l2, Eif1ad, Ahsg, Sox4, Urb2, Myo5a, Usp22, Larp4, Khnyn, Jup, Cxadr, Zfp318, Camk2d,
Emc7, Smarcd1, Tmem33, Prrc2b, Srgap2, Pml, Txnl1, Tmem64, Fam91a1, Fbxo21, Cramp1, Trip4, Utp18, Polg, Atxn2, 2310022A10Rik, Stk3, Trim72, Ago3, Papss2, Rapgef2, Ndufa11, Triobp, Fitm1, Smarcd2,
Clk2, Tada3, Gpt2, Jmjd1c, Ap1b1, Wdfy3, Mtf2, Vps16, Prkacb, Lrrk1, Acin1, Ep300, Anxa2, Ilrun, Brd10, Slc38a7, Trpc4ap, Gjb1, Ogdh, Actr10, Tatdn2, Ctsa, Rxra, Hnrnpc, Slc25a51,
Dctn3, Klf3, Fxyd5, Rnpep, Prlr, Med7, Coro1c, Ap3s1, Amacr, Itsn2, Eya4, Wwp1, Marchf7, Dock2, Ttc39b, Smpd1, Acsl1, Ldlrap1, Dnajc13, Fads2, Slc12a7, Stard13, Itih1, Chd7, Adh5,
Slc38a3, Cct4, Akap1, Plec, Smarcc2, Micu2, Tst, Irf2bp2, Rock1, Cabin1, Nadk2, Prkag1, Akap13, Arf4, Stard9, Cstf2, Wapl, Ppp2r1a, Rps10, Immt, Vwa8, Proc, Tmem106b, Gm20604, Dmxl1,
Myadm, Vdac1, Rapgef1, Bltp1, Mxd4, Coq3, Jph2, Hmg20a, Hk2, Zbtb11, Mideas, Creb1, Appl2, Cdh13, Kdm6a, Hipk3, Ifi27, Smad1, Kdm6b, Zswim8, Mapk6, Dgkh, Pitpnm2, Brap, Arid5b,
Baz2a, Ssr2, Ilk, Kdm5c, Ldlr, Ablim1, Asb8, Nppa, Bmf, Dop1a, Cers6, Jarid2, Ctnnb1, Setd5, Abcb4, Igf1, Fkbp8, Igf2r, Necab1, Tapbp, Vegfa, Stard4, Miip, Atp5f1b, Mon2,
Slc44a1, Acaca, Ppip5k2, Cul3, Mpeg1, Pnpo, Mib1, Cdc37l1, Acad11, Slc39a14, Nckap1, Usp15, Setd1b, Cep85, Pdcd6, Cul9, Pdk1, Dcaf10, Por, Tns2, Alpl, Terf2ip, Nisch, C4bp, Prpf40a,
BC005537, Btbd7, Cxxc1, Myo10, Lrpprc, Cyp51, Foxo1, Pskh1, Zbtb2, Hscb, Manbal, Lpar6, Fn1, Bach2, Ptpn11, Ppp1r12a, Coro2a, Ndufs2, Snrnp200, Tspan14, Asah1, Nfrkb, Rexo2, Mdh1, Ubap2l,
Rassf1, Gemin5, Pnisr, Tars1, Lonp2, Fndc3a, Hspb1, Cdip1, Gmfb, Furin, Zbtb18, Zdhhc20, Gfpt1, Cda, Mitf, Fntb, Pls3, Arid4a, Gnb1, Ehd4, Dab2, Sh3bp5l, Dgat2, Rpa2, Gins4,
Ube3c, Zim1, Gabarap, Ctsd, Fmo5, Nlrc5, Kmt5b, Ankrd11, Nedd4, Dhrs11, Hes1, Etf1, Arl6ip5, Tmem245, Zfp414, St6gal1, Arhgap18, Naa50, Gns, Vps13b, Adam19, Bcl2l1, Tsc22d3, Bccip, Wbp11,
Herc2, Sp3, Vamp2, Gga1, Ube2r2, Ell2, Cacna2d1, Aagab, Pttg1, Tmem229b, Jpt1, Sigmar1, Mysm1, Gsk3b, Ankhd1, Pcdhgc3, Alg9, Slc31a1, Clcn3, Chchd3, Ccdc71l, Ncor1, Adck1, Camk2b, Cbl,
Cdk16, Ndrg2, Emc10, Pcdh7, Armc5, Ncoa3, Cep350, Fbxo40, Ciapin1, Plin3, Eci1, Extl3, Kcnk5, Abhd17b, Azin1, Strip2, Son, Bcar1, Pnpla8, Rnf14, Ddx3x, Tshz1, Macf1, Zyg11b, Pdp2,
Tmem214, Slc25a12, Selenoi, Cyb5a, Bche, Fbxl22, Rab31, Eif3b, Etnk1, Kdm2a, Gphn, Ppp1r21, Kctd12, Wbp1l, Kif24, Ppm1a, Aldh2, Cptp, Myo18a, Map3k20, Ptgr2, Eif4ebp2, Resf1, Cc2d1b, Mgrn1,
Aox3, Chd2, Csrnp1, Amt, Hpn, Mrpl58, Tsr1, Klf13, Gm49322, Prmt1, Aebp2, Dync1li2, Cpne3, Itih3, Tcof1, Ankrd17, Dag1, Kif13a, Kdm5b, Palld, Abcd1, Rmnd5a, Slc30a9, Ankfy1, Ap1s2,
Ddb1, AI182371, 2310022B05Rik, Tpr, Stam2, Adam17, Tpi1, Dhrs7b, Nek7, Usp14, Pfkm, Rps6ka3, Fam114a2, Nid1, Prune2, H4c6, Adam9, Mtpn, Gigyf1, Bptf, Ubr3, Shkbp1, Evi2, Brd1, Irgm2,
Kmt2a, Klhl24, Abca8b, Il10rb, Fbp1, Stap2, Daam1, Acox1, G6pdx, Ptpn1, Cnih1, Nop56, Ulk1, Tcirg1, Mlxip, Msantd4, Maskbp3, Sema4d, Prdx5, Marveld1, St3gal3, Hsd17b13, Mmd, Endog, Tmem129,
Hjv, Slc35g1, Pcnx3, Slc10a1, Aldh1a1, Adam33, Ubn2, Plpp1, Osbpl3, Iqgap2, Vps37a, Ccnd1, Ndst1, Top2b, Ppp1r3a, Gimap7, Id3, Rnf167, Mat2b, Cdc42bpb, Abcc9, Retreg1, Vrk3, Rnf213, Cluh,
Rhbdd1, Ddit3, Pdpr, Strn, Ubap1, Selenon, Glul, Pik3c2a, Tm2d3, Rock2, Osbpl8, Bag3, Ppp2r1b, Arrdc3, Pex6, Nudcd3, Arg1, Lnpep, Crebrf, Elf2, Cct8, Tet2, Aldoa, Atp7a, Rad23b,
Ubr2, Zbtb43, Cox10, Cept1, Lpin1, Stat2, Mto1, Sptssa, Ndufs4, Tubgcp4, Dph1, Slc31a2, Cd68, Myo18b, Chd4, Dcn, Arhgef11, Cish, Eea1, Prkab1, Plekhg3, Plekhb2, Il4ra, Ergic1, Aco2,
Kcnq1, Slc25a47, Fbxw2, Arhgap31, Cps1, Cyp2j5, Xrn1, Pias1, Sgpp1, Fpgt, Slf1, Rb1cc1, Phf14, Tmem260, Asb15, Cemip2, Cd302, Abca6, Prkar1a, Zbtb34, Ptpra, Klhl25, Cpeb4, Snrk, Serp1,
Arid1a, Ppp3cb, Smg1, Fdx1, H2-D1, Spag9, Zfp46, Yme1l1, Camta2, Lrrk2, Cpsf3, Dalrd3, Yipf6, Celf1, Nfam1, Brd2, Lrrc2, Hipk1, Ergic3, Slain2, Camsap1, Ptprb, Trim23, Fip1l1, Zfp280c,
Atp6v1b2, Ms4a7, Hmgcr, Cdc123, Zfp367, Rif1, Map1a, Galnt7, Eprs1, Gorasp1, Arl8b, Ipo7, Ptbp3, Prelid3b, Ddx17, Slc20a2, Wrap73, Atp5me, Steap3, Mapk8ip3, Lrig2, Itga6, Sash1, Tpm4, Parp1,
Txnrd1, Stambp, Pgm2l1, Mnt, Sorbs2, Ppp1r15b, Mapk1, Mmp19, Ftl1, Cadm1, Scyl1, Xpo6, Ptpn4, Enpp4, Ptpn9, Zfp518a, Usp28, Dhx40, Dap, Khsrp, Ggnbp2, Tmem170b, Fgg, Rdx, Zfp706,
Lpxn, Mga, Iars1, Spcs3, Mat2a, Nhsl1, Ncapg2, Huwe1, Hip1, Tifa, Ulk2, Tial1, Hspa4l, Cd99l2, Ppp1r13b, Clasp2, Map4k4, St3gal1, Dnal1, Sdcbp, Itgb5, Anxa7, 1110002E22Rik, Pgap4, Zfp280d,
Cdk14, Ap2a2, Synpo2l, Rhog, Tiam1, Nsd1, Pafah1b1, Lgals3bp, Vma12, Arhgap10, Msl2, Ago2, Baz1a, Mprip, Map3k1, Usp36, Efcab14, Eif3e, Rgs2, Nup155, Rpn2, Clint1, Slc12a6, Gpi1, Phka2,
Rnpepl1, Xpo7, Cd81, Yeats2, Mapkapk2, Far1, Dpyd, Paics, Slc20a1, Pign, Ralgapa2, Sh3bp5, Eif3i, mt-Nd5, Otud4, Rnf10, Pycr3, Insr, Chchd2, Optn, Fnta, Puf60, Copg1, Gprin3, Fbn1,
Epc1, Gna13, Dusp6, Mlec, Klf9, Zdhhc9, Tcf4, Hcfc1, Ro60, Dennd4c, Fgf13, Lrrc8a, Lpin2, Fah, Smg7, Pank1, Dll4

Targets supported by HITS-CLIP, Luciferase Reporter Assay (2):
- Nfatc3 (nuclear factor of activated T cells, cytoplasmic, calcineurin dependent 3)
- Dusp4 (dual specificity phosphatase 4)

Targets supported by HITS-CLIP, qCLASH (4):
Calm3, Cecr2, Med16, Pim1

Targets supported by Luciferase Reporter Assay (4):
- Camk4 (calcium/calmodulin-dependent protein kinase IV)
- Hmga1 (high mobility group AT-hook 1)
- Igf1r (insulin-like growth factor I receptor)
- Mcm10 (minichromosome maintenance 10 replication initiation factor)

Targets supported by qCLASH (7):
Atp1a1, Cltc, Hsp90ab1, Luc7l2, Msi2, Pank3, Slc7a5
